Organism: Drosophila melanogaster
Source: Alliance of Genome Resources curated wild-type expression

Genes expressed here (2):
- ap (apterous): (adult stage, in situ reporter) PMID:18403201
- VGlut (Vesicular glutamate transporter): (adult stage, in situ reporter) PMID:21573163

Structure: T3 neuron
T neuron with its soma posteriorly adjacent to the gap between the medulla and lobula plate and a cell body fiber that projects along the proximal surface of the medulla before branching in the second optic chiasm (Fischbach and Dittrich, 1989; Shinomiya et al., 2019). One branch forms a bushy, fine, terminal arborization in medulla layer M9 and the other forms a terminal arborization in lobula layers 2 and 3 with mix of bleb-type and fine terminal branches (Morante and Desplan, 2008; Fischbach and Dittrich, 1989). It seems to be capable of both glutamatergic and GABAergic neurotransmission.
Identifier: FBbt:00003730
Synonyms: T neuron T3; T3
Parent terms: is a T neuron; is a secondary neuron; is a adult GABAergic neuron; is a adult glutamatergic neuron; is a optic lobe wide-field columnar neuron
